# regulation of phosphorylation (GO:0042325)

Organism: Drosophila melanogaster
Source: FlyEnrichr library GO Biological Process GeneRIF
Set type: genes linked to the term through PubMed papers that mention both

Genes (12):
- 192347
- Abl (Abl tyrosine kinase)
- AGO1 (Argonaute-1)
- ana2 (anastral spindle 2)
- ey (eyeless)
- fkh (fork head)
- fra (frazzled)
- Hipk (Homeodomain interacting protein kinase)
- N (Notch)
- SAK (Sak kinase)
- shg (shotgun)
- toy (twin of eyeless)
